Relations of Homo sapiens TF in curated interaction databases, through Pathway Commons

TF interacts with AADAT (BioGRID) [PMID 31536960]; AGA (BioGRID) [PMID 31536960]; AGPAT1 (BioGRID) [PMID 33961781]; AKAP1 (IntAct/BioGRID) [PMID 24981860]; ALB (IntAct/HPRD) [PMID 15174051]; ALDH2 (IntAct/BioGRID) [PMID 26186194, 28514442, 33961781]; APOA1 (IntAct/BioGRID/HPRD) [PMID 15174051, 24981860]; AQP9 (IntAct/BioGRID) [PMID 32296183]; ARMC5 (BioGRID) [PMID 35687106]; ATG16L1 (BioGRID) [PMID 27875067]; C18orf21 (BioGRID) [PMID 33961781]; C1QBP (IntAct) [PMID 28565870]; C3 (IntAct/BioGRID) [PMID 27173435]; CA8 (IntAct/BioGRID) [PMID 26186194, 28514442, 33961781]; CALR (BioGRID/HPRD) [PMID 9312001]; CANX (BioGRID/HPRD) [PMID 9312001]; CCDC6 (BioGRID) [PMID 35384245]; CCDC82 (IntAct/BioGRID) [PMID 28514442, 33961781]; CCNA2 (BioGRID) [PMID 33961781]; CCR1 (BioGRID) [PMID 33961781]; CD81 (IntAct/BioGRID) [PMID 30024968, 32900848]; CFTR (IntAct/BioGRID) [PMID 26618866]; CIR1 (BioGRID) [PMID 33961781]; CLDN5 (IntAct/BioGRID) [PMID 32296183]; CLU (BioGRID) [PMID 24981860].
TF interacts with CP (BioGRID) [PMID 24981860]; CPLX4 (IntAct/BioGRID) [PMID 32296183]; CS (BioGRID) [PMID 31536960]; CTSL (IntAct/HPRD) [PMID 15174051]; CTU1 (DIP) [PMID 21209336]; CUBN (BIND/HPRD) [PMID 11606717]; CUTA (BioGRID) [PMID 31536960]; DDHD2 (BioGRID) [PMID 33961781]; DDX19B (IntAct/BioGRID) [PMID 26186194, 28514442]; DDX31 (IntAct/BioGRID) [PMID 28514442, 33961781]; DKK2 (BioGRID) [PMID 33961781]; DLD (BioGRID) [PMID 31536960]; DRD2 (IntAct/BioGRID) [PMID 28298427]; ECHS1 (BioGRID) [PMID 31536960]; ECI1 (BioGRID) [PMID 31536960]; EDIL3 (IntAct/BioGRID) [PMID 26186194, 28514442]; EEF1A2 (BioGRID) [PMID 33961781]; EGFL8 (BioGRID) [PMID 33961781]; ELAVL1 (DIP) [PMID 21209336]; ELOVL4 (IntAct/BioGRID) [PMID 32296183]; ENO2 (BioGRID) [PMID 31536960]; ERGIC3 (IntAct/BioGRID) [PMID 32296183]; ESR1 (IntAct/BioGRID) [PMID 21182205]; EYA1 (BioGRID) [PMID 28675297]; F13B (IntAct) [PMID 31159152].
TF interacts with FAM210B (IntAct/BioGRID) [PMID 32296183]; FANCD2 (BioGRID) [PMID 31180492]; FGB (BioGRID) [PMID 24981860]; FGG (BioGRID) [PMID 24981860]; FN1 (IntAct/BioGRID/HPRD) [PMID 15174051, 23750785]; FNBP1 (BioGRID) [PMID 15252009]; FNDC1 (BioGRID) [PMID 33961781]; FOXO1 (BioGRID) [PMID 36964488]; GABARAPL1 (IntAct) [PMID 20562859]; GAST (IntAct) [PMID 19664057]; GC (BioGRID) [PMID 24981860]; GDPD1 (IntAct/BioGRID) [PMID 26186194, 28514442, 33961781]; GJB1 (IntAct/BioGRID) [PMID 32296183]; GJB5 (BioGRID) [PMID 33961781]; GLRA2 (IntAct/BioGRID) [PMID 26186194, 28514442, 33961781]; GNG8 (BioGRID) [PMID 33961781]; GOLM1 (IntAct/BioGRID) [PMID 32296183]; GOT1 (BioGRID) [PMID 31536960, 33961781]; GPR42 (IntAct/BioGRID) [PMID 32296183]; GPX8 (IntAct/BioGRID) [PMID 32296183]; GRB2 (IntAct/BioGRID) [PMID 18230642, 18624398]; GSR (BioGRID) [PMID 31536960]; GTF2F2 (IntAct) [PMID 20195357]; HBB (BioGRID) [PMID 24981860]; HCN1 (BioGRID) [PMID 33961781].
TF interacts with HFE (IntAct) [PMID 20618438]; HMGCLL1 (BioGRID) [PMID 33961781]; HNF4A (BIND) [PMID 14988562]; HP (BioGRID) [PMID 24981860]; HPX (DIP/BioGRID) [PMID 21209336, 24981860]; HSD17B13 (IntAct/BioGRID) [PMID 32296183]; HSP90AA1 (BioGRID) [PMID 31273033]; IDH1 (BioGRID) [PMID 31536960]; IGF1 (BioGRID) [PMID 11749962]; IGF2 (BioGRID) [PMID 11749962]; IGFBP1 (HPRD) [PMID 11297622]; IGFBP2 (HPRD) [PMID 11297622]; IGFBP3 (BioGRID/HPRD) [PMID 11297622, 11749962]; IGFBP4 (HPRD) [PMID 11297622]; IGFBP5 (HPRD) [PMID 11297622]; IGFBP6 (HPRD) [PMID 11297622]; IGHA1 (IntAct) [PMID 15174051]; IGHG1 (IntAct/HPRD) [PMID 15174051]; IGHG4 (IntAct) [PMID 27173435]; IGKC (IntAct/HPRD) [PMID 15174051]; IGKV2D-40 (IntAct) [PMID 15174051]; ITLN2 (BioGRID) [PMID 33961781]; KLK10 (BioGRID) [PMID 33961781]; KRT72 (IntAct/HPRD) [PMID 15174051]; LAMC3 (BioGRID) [PMID 21988832].
TF interacts with LCN1 (BioGRID) [PMID 24981860]; LCN2 (DIP) [PMID 21209336]; LCOR (IntAct) [PMID 35914814]; LEUTX (IntAct/BioGRID) [PMID 32296183]; LGALS3 (BioGRID) [PMID 33961781]; LOXL2 (BioGRID) [PMID 31409639]; MAPK6 (IntAct/BioGRID) [PMID 28514442, 33961781]; MAPT (IntAct) [PMID 26402096, 35063084]; MATN2 (BioGRID) [PMID 33961781]; MATN3 (IntAct/BioGRID) [PMID 26186194, 28514442, 33961781]; MBNL1 (BioGRID) [PMID 33961781]; MIS12 (IntAct/BioGRID) [PMID 20360068]; MOCS3 (DIP) [PMID 21209336]; MYC (IntAct/BioGRID) [PMID 21150319, 35013218]; NGB (BioGRID) [PMID 31405213]; NR2C2 (BioGRID) [PMID 30463901]; NR3C1 (BioGRID) [PMID 35124280]; NRSN1 (BioGRID) [PMID 33961781]; NSD2 (IntAct/BioGRID) [PMID 24981860]; NSUN2 (DIP) [PMID 21209336]; OAT (BioGRID) [PMID 31536960]; OGT (DIP) [PMID 21209336]; ORM1 (BioGRID) [PMID 24981860]; OXCT1 (BioGRID) [PMID 31536960]; P2RX6 (BioGRID) [PMID 33961781].
TF interacts with PCM1 (BioGRID) [PMID 35384245]; PDE6D (BioGRID) [PMID 33961781]; PGD (BioGRID) [PMID 31536960]; PGRMC2 (IntAct/BioGRID) [PMID 32296183]; PHF11 (BioGRID) [PMID 33961781]; PIGT (BioGRID) [PMID 33961781]; PINK1 (BioGRID) [PMID 33961781]; PPP1CA (IntAct) [PMID 25593058]; PPP2R2B (BioGRID) [PMID 33961781]; PPP2R5D (BioGRID) [PMID 27173435]; PRKACB (BioGRID) [PMID 24981860]; PRKAR2A (BioGRID) [PMID 24981860]; PRKAR2B (BioGRID) [PMID 24981860]; PRKX (BioGRID) [PMID 33961781]; PRPF8 (DIP) [PMID 21209336]; PRR4 (BioGRID) [PMID 24981860]; PSMA3 (BioGRID) [PMID 22079093]; PTBP3 (IntAct) [PMID 22575643]; PTDSS1 (BioGRID) [PMID 33961781]; RAB5A (BioGRID) [PMID 16354686]; RET (IntAct/BioGRID) [PMID 35384245]; RETREG3 (BioGRID) [PMID 33961781]; RHBDD1 (BioGRID) [PMID 33961781]; RIPPLY3 (BioGRID) [PMID 33961781]; RMDN3 (IntAct/BioGRID) [PMID 32296183].
TF interacts with RSPH1 (IntAct) [PMID 35914814]; RYR1 (IntAct/HPRD) [PMID 15174051]; SAMHD1 (BioGRID) [PMID 31797533]; SARAF (BioGRID) [PMID 33961781]; SCGB1D1 (BioGRID) [PMID 33961781]; SERPINA1 (BioGRID) [PMID 24981860]; SERPINA3 (BioGRID) [PMID 24981860]; SERPIND1 (IntAct/HPRD) [PMID 15174051]; SETX (IntAct/HPRD) [PMID 15174051]; SFXN4 (BioGRID) [PMID 33961781]; SH2D4A (IntAct/BioGRID) [PMID 26186194, 28514442, 33961781]; SH3BP2 (IntAct/HPRD) [PMID 16169070]; SLC10A6 (IntAct/BioGRID) [PMID 32296183]; SLC26A6 (IntAct/BioGRID) [PMID 32296183]; SLC38A6 (IntAct/BioGRID) [PMID 26186194, 28514442, 33961781]; SLX4 (IntAct) [PMID 19596235]; SMAD3 (BioGRID) [PMID 21988832]; SMIM8 (BioGRID) [PMID 33961781]; SNX27 (IntAct/BioGRID) [PMID 28514442, 33961781]; SORT1 (IntAct/BioGRID) [PMID 32296183]; SOX2 (BioGRID) [PMID 34732716]; SP140 (BioGRID) [PMID 31753913]; SPINT1 (IntAct/BioGRID) [PMID 32296183]; SRPK1 (IntAct/BioGRID) [PMID 32707033]; SSBP2 (BioGRID) [PMID 33961781].
TF interacts with SSUH2 (BioGRID) [PMID 33961781]; ST6GALNAC6 (BioGRID) [PMID 33961781]; STATH (BioGRID) [PMID 24981860]; STPG2 (IntAct/BioGRID) [PMID 26186194, 28514442, 33961781]; STX17 (BioGRID) [PMID 33961781]; SYT17 (IntAct/BioGRID) [PMID 26186194, 28514442, 33961781]; SYT2 (IntAct/BioGRID) [PMID 32296183]; TBK1 (BioGRID) [PMID 37506885]; TET2 (BioGRID) [PMID 29735542]; TFR2 (BioGRID/HPRD) [PMID 11027676]; TFRC (BIND/IntAct/DIP/BioGRID/HPRD) [PMID 9546397, 11027676, 12210842, 14691533, 14980223, 15525538 and 6 more]; TIMELESS (BioGRID) [PMID 21988832]; TLE4 (BioGRID) [PMID 33361760]; TMEM52B (IntAct/BioGRID) [PMID 32296183]; TMPRSS4 (BioGRID) [PMID 34709727]; TRIM67 (BioGRID) [PMID 36215168]; TSSK2 (IntAct/BioGRID) [PMID 32707033]; TTR (IntAct/HPRD) [PMID 15174051]; TUBB3 (BioGRID/HPRD) [PMID 16169070]; TUBB4A (IntAct) [PMID 16169070]; TXNRD2 (BioGRID) [PMID 31536960]; TYK2 (BioGRID) [PMID 31536960]; TYRP1 (BioGRID) [PMID 16354686]; UBE2U (BioGRID) [PMID 33961781]; UPF1 (IntAct/DIP/HPRD) [PMID 15174051, 21209336].
TF interacts with URM1 (IntAct/DIP) [PMID 21209336]; USP47 (DIP) [PMID 21209336]; UTP3 (IntAct/BioGRID) [PMID 26186194, 28514442, 33961781]; VKORC1 (BioGRID) [PMID 21103663]; ZNF558 (BioGRID) [PMID 33961781]; ZRANB1 (BioGRID) [PMID 35944360].
TF is in a complex with TFRC (CORUM) [PMID 14980223].